TOFACITINIB
Homo sapiens, DGIdb

Targets (11):
- CSF3R (colony stimulating factor 3 receptor): JAX-CKB
- FLT3 (fms related receptor tyrosine kinase 3): JAX-CKB
- JAK1 (Janus kinase 1): inhibitor; ChEMBL, GuideToPharmacology, JAX-CKB
- JAK2 (Janus kinase 2): inhibitor; ChEMBL, DTC, GuideToPharmacology, JAX-CKB
- JAK3 (Janus kinase 3): inhibitor; CIViC, ChEMBL, DTC, GuideToPharmacology, JAX-CKB, MyCancerGenome, TTD
- PKN1 (protein kinase N1): inhibitor; GuideToPharmacology
- PTPN6 (protein tyrosine phosphatase non-receptor type 6): DTC
- STAT5A (signal transducer and activator of transcription 5A): DTC
- STAT5B (signal transducer and activator of transcription 5B): DTC
- TYK2 (tyrosine kinase 2): inhibitor; ChEMBL, DTC, GuideToPharmacology
- YES1 (YES proto-oncogene 1, Src family tyrosine kinase): DTC
